regulation of substrate adhesion-dependent cell spreading
Mus musculus, Gene Ontology annotations

Any process that modulates the frequency, rate or extent of substrate adhesion-dependent cell spreading.

Identifier: GO:1900024
Synonyms: regulation of cell spreading during cell substrate adhesion; regulation of substrate adhesion dependent cell spreading
Parent terms: is a regulation of cell-substrate adhesion
Regulates: regulates substrate adhesion-dependent cell spreading
Child terms with annotated genes: negative regulation of substrate adhesion-dependent cell spreading (14); positive regulation of substrate adhesion-dependent cell spreading (45)
Aspect: biological process
Evidence codes: IEA electronic annotation; IMP mutant phenotype; ISO sequence orthology

Genes annotated directly (5):
- Coro1c (coronin, actin binding protein 1C): involved in, IEA; ISO
- Pdpn (podoplanin): involved in, IMP PMID:25347465
- Pkp2 (plakophilin 2): involved in, IEA; ISO
- Ptk2 (PTK2 protein tyrosine kinase 2): involved in, ISO
- St6gal1 (beta galactoside alpha 2,6 sialyltransferase 1): involved in, ISO

Further genes annotated to more specific terms (58):
Abl1, Actn4, Ap1ar, Apoa1, Arpc2, Bcar1, Braf, C1qbp, Calr, Carmil1, Cass4, Cdc42, Cib1, Crk, Crkl, Cspg5, Dab2, Dbn1, Dmtn, Dnm2, Dock1, Dock5, Efna5, Enpp2, Fbln1,
Fermt2, Flna, Gsk3a, Gsk3b, Has2, Hpse, Ilk, Itgb1bp1, Itgb3, Kank1, Lims1, Mdk, Meltf, Myadm, Myoc, Nedd9, Net1, Nrp1, Olfm4, P4hb, Postn, Prex1, Pxn, Rac1, Rac3,
Rcc2, Rreb1, S100a10, Spry4, Tacstd2, Tesk1, Triobp, Unc13d
